# formyl-CoA transferase activity

Organism: Pseudomonas aeruginosa PAO1
Source: Gene Ontology annotations
Aspect: molecular function
Evidence codes: IDA direct assay

Catalysis of the reaction: formyl-CoA + oxalate = formate + oxalyl-CoA.

Genes annotated directly (1):
- pvdF (pyoverdine synthetase F): enables, IDA PMID:11390682

Identifier: GO:0033608
Parent terms: is a CoA-transferase activity
